Organism: Mus musculus
Source: Gene Ontology annotations
Aspect: cellular component
Evidence codes: IBA biological aspect of ancestor; IDA direct assay; IEA electronic annotation; IPI physical interaction; ISO sequence orthology; ISS sequence or structural similarity

Genes annotated directly (18):
- 9630013A20Rik (RIKEN cDNA 9630013A20 gene): part of, IDA PMID:28041882
- Aebp2 (AE binding protein 2): part of, IDA PMID:20064375; IDA PMID:20064376; IDA (part of testis) PMID:31451685; IBA; 2 more
- Chaer1 (cardiac hypertrophy associated epigenetic regulator 1): part of, IPI with Ezh2 PMID:27618650
- Dnmt3l (DNA methyltransferase 3-like): colocalizes with, IDA PMID:24074865
- Eed (embryonic ectoderm development): part of, IDA PMID:20064375; IDA PMID:20064376; IDA PMID:20144788; IDA PMID:22438827; 4 more
- Epop (elongin BC and polycomb repressive complex 2 associated protein): colocalizes with, IDA PMID:27863225
- Ezh1 (enhancer of zeste 1 polycomb repressive complex 2 subunit): part of, IDA PMID:19026781; IDA PMID:20064376; IDA PMID:20144788; IDA PMID:22438827; 4 more
- Ezh2 (enhancer of zeste 2 polycomb repressive complex 2 subunit): part of, IDA PMID:19026781; IDA PMID:20064375; IDA PMID:20064376; IDA PMID:20144788; 6 more
- Hdac2 (histone deacetylase 2): part of, ISS; ISO
- Jarid2 (jumonji and AT-rich interaction domain containing 2): part of, IDA PMID:20064375; IDA PMID:20064376; IDA (part of testis) PMID:31451685; IEA; 1 more
- Mtf2 (metal response element binding transcription factor 2): colocalizes with, IDA PMID:20144788
- Phf1 (PHD finger protein 1): part of, IDA (part of testis) PMID:31451685; ISS; IEA; ISO
- Phf19 (PHD finger protein 19): colocalizes with, IDA PMID:22438827 | part of, IDA PMID:23160351; IEA; ISO
- Rbbp4 (retinoblastoma binding protein 4, chromatin remodeling factor): part of, IDA PMID:20064376; IDA (part of testis) PMID:31451685; IBA; IEA; 1 more
- Rbbp7 (retinoblastoma binding protein 7, chromatin remodeling factor): part of, IDA (part of testis) PMID:31451685; ISS; IBA; IEA; 1 more
- Sirt1 (sirtuin 1): colocalizes with, ISS; IEA; ISO
- Suz12 (SUZ12 polycomb repressive complex 2 subunit): part of, IDA PMID:20064375; IDA PMID:20064376; IDA PMID:20144788; IDA PMID:22438827; 5 more
- Trim37 (tripartite motif-containing 37): colocalizes with, IEA; ISO

GO term: ESC/E(Z) complex
A multimeric protein complex that can methylate lysine-27 and lysine-9 residues of histone H3. In Drosophila the core subunits of the complex include ESC, E(Z), CAF1 (NURF-55) and SU(Z)12. In mammals the core subunits of the complex include EED, EZH2, SUZ12 and RBBP4.
Identifier: GO:0035098
Synonyms: Extra Sex Combs/Enhancer of Zeste complex; polycomb repressive complex 2; PRC2 complex
Parent terms: is a PcG protein complex; is a histone methyltransferase complex
